Organism: Mus musculus
Source: Gene Ontology annotations
Aspect: molecular function
Evidence codes: IDA direct assay; IEA electronic annotation; IGI genetic interaction; ISO sequence orthology; ISS sequence or structural similarity

Genes annotated directly (5):
- Pmpcb: enables, IEA; ISS; ISO
- Immp2l (IMP2 inner mitochondrial membrane peptidase-like (S. cerevisiae)): enables, IGI with SGD:S000004638 (has input Diablo) PMID:15814844
- Sec11c: enables, IEA; ISS; ISO
- Sec11a: enables, IEA; ISS; ISO
- Furin (furin, paired basic amino acid cleaving enzyme): enables, IDA (part of protein maturation) PMID:26416966; ISO (part of protein maturation) PMID:8473289

GO term: signal peptidase activity
An endopeptidase that cleaves a hydrophobic, N-terminal signal or leader sequences from mitochondrial, secreted and periplasmic proteins.
Identifier: GO:0009003
Parent terms: is a endopeptidase activity
